Organism: Mus musculus
Source: RegNetwork

Targets (220):
mmu-miR-532-5p mmu-miR-5115 mmu-miR-146b-5p mmu-miR-34c-3p mmu-miR-329-3p mmu-miR-20b-3p Mir2136 Mir1970 mmu-miR-379-3p mmu-miR-188-5p Mir1951 Mir6411 mmu-miR-34b-3p mmu-miR-471-3p mmu-miR-410-3p mmu-miR-154-5p mmu-miR-615-3p mmu-miR-154-3p Mir6410 mmu-miR-219-1-3p mmu-miR-471-5p mmu-miR-1982.2-3p mmu-miR-326-5p mmu-let-7c-5p mmu-miR-300-3p
mmu-miR-3082-3p mmu-miR-106a-3p mmu-miR-377-3p mmu-miR-299a-3p mmu-miR-34c-5p mmu-miR-383-5p mmu-miR-1197-5p mmu-miR-6537-5p mmu-miR-669h-5p mmu-miR-217-5p mmu-miR-181c-3p mmu-miR-410-5p mmu-miR-29a-5p mmu-miR-326-3p mmu-miR-134-5p mmu-miR-30a-5p mmu-miR-365-3p mmu-miR-365-1-5p Mir5106 mmu-miR-155-3p mmu-miR-27b-5p mmu-miR-3090-3p mmu-miR-883b-5p mmu-miR-128-3p Mir207
Mir1971 mmu-miR-381-3p Mir6420 mmu-miR-128-2-5p mmu-miR-300-5p mmu-miR-344c-5p mmu-miR-149-3p mmu-miR-541-5p Mir710 mmu-miR-382-5p mmu-miR-187-5p mmu-miR-3100-3p mmu-miR-361-5p mmu-miR-544-5p Mir6541 Mir453 mmu-miR-496a-3p mmu-miR-669h-3p mmu-miR-18b-3p mmu-miR-188-3p mmu-miR-503-5p Mir6351 mmu-miR-216a-3p mmu-miR-425-5p Mir6343
Mir1896 mmu-miR-181c-5p mmu-miR-409-5p Mir687 mmu-miR-191-3p mmu-miR-27b-3p mmu-miR-29a-3p mmu-miR-34b-5p mmu-miR-24-3p mmu-miR-216a-5p mmu-miR-323-5p mmu-miR-29b-3p mmu-miR-324-5p mmu-miR-99a-3p mmu-miR-19b-3p mmu-miR-18b-5p mmu-miR-485-3p mmu-miR-101a-5p mmu-miR-3100-5p mmu-miR-3084-5p mmu-miR-503-3p mmu-miR-758-3p mmu-miR-487b-3p mmu-miR-185-5p mmu-miR-412-5p
mmu-miR-92a-2-5p mmu-miR-344c-3p mmu-miR-149-5p mmu-miR-106a-5p mmu-miR-758-5p mmu-miR-134-3p mmu-miR-101a-3p mmu-miR-181d-5p mmu-miR-615-5p mmu-miR-883a-5p mmu-miR-541-3p mmu-miR-3112-3p mmu-miR-92a-3p mmu-miR-383-3p mmu-miR-382-3p mmu-miR-380-5p Mir688 mmu-miR-191-5p mmu-miR-324-3p mmu-miR-199b-5p mmu-miR-146b-3p mmu-miR-411-3p mmu-miR-3090-5p mmu-miR-99a-5p mmu-miR-155-5p
Mir5126 mmu-miR-3086-5p mmu-miR-1941-5p mmu-miR-376a-3p mmu-miR-380-3p mmu-miR-322-5p mmu-miR-539-3p Mir6368 mmu-miR-6540-3p mmu-miR-361-3p mmu-miR-411-5p mmu-miR-1186a Mir3969 mmu-miR-883b-3p mmu-miR-742-3p mmu-miR-23b-5p mmu-miR-485-5p mmu-miR-496a-5p mmu-miR-3074-1-3p mmu-miR-1982-5p mmu-miR-1982.1-3p Mir6408 mmu-miR-3074-5p mmu-miR-3075-3p mmu-miR-6537-3p
mmu-miR-873a-5p mmu-miR-3086-3p mmu-miR-3083-5p mmu-miR-490-5p mmu-miR-487b-5p mmu-miR-185-3p mmu-miR-369-3p Mir28b mmu-miR-544-3p mmu-miR-1968-3p mmu-miR-1968-5p mmu-miR-668-3p mmu-miR-199b-3p mmu-miR-1941-3p mmu-miR-20b-5p mmu-miR-493-5p mmu-miR-490-3p Mir1899 mmu-miR-668-5p mmu-miR-873a-3p mmu-miR-369-5p mmu-miR-217-3p mmu-miR-30a-3p mmu-miR-363-3p Mir3473b
mmu-miR-425-3p Mir568 mmu-miR-742-5p mmu-miR-153-5p mmu-miR-3082-5p Mir6378 mmu-miR-6540-5p mmu-miR-3083-3p mmu-miR-187-3p mmu-miR-532-3p mmu-miR-299a-5p Mir6377 mmu-miR-153-3p mmu-miR-363-5p mmu-miR-493-3p mmu-miR-3112-5p Mir5108 Mir6341 mmu-miR-24-1-5p mmu-miR-322-3p mmu-miR-412-3p mmu-miR-3075-5p mmu-miR-29b-1-5p mmu-miR-19b-2-5p mmu-miR-23b-3p
mmu-let-7c-1-3p mmu-miR-181d-3p mmu-miR-379-5p mmu-miR-539-5p mmu-miR-883a-3p mmu-miR-377-5p mmu-miR-6243 Mir6369 mmu-miR-684 mmu-miR-323-3p mmu-miR-381-5p mmu-miR-3084-3p mmu-miR-329-5p mmu-miR-1897-5p mmu-miR-409-3p Mir6240 mmu-miR-1897-3p mmu-miR-376a-5p mmu-miR-1197-3p Mir1902

Regulator: Foxi1 (forkhead box I1)
